citrulline-nitric oxide cycle
Mus musculus, MouseCyc, ConsensusPathDB

Genes (7):
- Asl (argininosuccinate lyase)
- Ass1 (argininosuccinate synthetase 1)
- Nos1 (nitric oxide synthase 1, neuronal)
- Nos1ap (nitric oxide synthase 1 (neuronal) adaptor protein)
- Nos2 (nitric oxide synthase 2, inducible)
- Nos3 (nitric oxide synthase 3, endothelial cell)
- Nosip (nitric oxide synthase interacting protein)
